# Alzheimer Disease

Organism: Mus musculus
Source: miEAA, miRWalk Diseases mature

microRNAs (2):
- mmu-miR-298-5p
- mmu-miR-328-3p
